guanyl nucleotide binding
Rattus norvegicus, Gene Ontology annotations

Binding to a guanyl nucleotide, consisting of guanosine esterified with (ortho)phosphate.

Identifier: GO:0019001
Parent terms: is a purine nucleotide binding
Child terms with annotated genes: guanyl deoxyribonucleotide binding (1); guanyl ribonucleotide binding (370)
Aspect: molecular function
Further genes annotated only to more specific terms: 356
Evidence codes: IEA electronic annotation; ISO sequence orthology; TAS traceable author statement

Genes annotated directly (4):
- Gna11 (G protein subunit alpha 11): enables, TAS PMID:12684223; IEA
- Rab34 (RAB34, member RAS oncogene family): enables, ISO
- Rab5a (RAB5A, member RAS oncogene family): enables, ISO
- Rab5al1 (Rab5a, member RAS oncogene family-like 1): enables, ISO

Genes annotated directly: enables, IEA (15):
- Gnas (GNAS complex locus)
- Gnat3 (G protein subunit alpha transducin 3)
- Gnaq (G protein subunit alpha q)
- Gnat2 (G protein subunit alpha transducin 2)
- Gnai2 (G protein subunit alpha i2)
- Gna15 (G protein subunit alpha 15)
- Gnao1 (G protein subunit alpha o1)
- Gnai1 (G protein subunit alpha i1)
- Gnaz (G protein subunit alpha z)
- Gna13 (G protein subunit alpha 13)
- Gnal (G protein subunit alpha L)
- Gna12 (G protein subunit alpha 12)
- Gna14 (G protein subunit alpha 14)
- Gnai3 (G protein subunit alpha i3)
- Gnat1 (G protein subunit alpha transducin 1)
